# GOBP_NUCLEAR_RNA_SURVEILLANCE

Organism: Homo sapiens
Source: MSigDB 2026.2.Hs, GO biological process

nuclear RNA surveillance

Members (37):
- ARMC5 (armadillo repeat containing 5)
- DIS3 (DIS3 exosome endoribonuclease and 3'-5' exoribonuclease)
- DXO (decapping exoribonuclease)
- EXOSC10 (exosome component 10)
- EXOSC2 (exosome component 2)
- EXOSC3 (exosome component 3)
- EXOSC4 (exosome component 4)
- EXOSC5 (exosome component 5)
- EXOSC6 (exosome component 6)
- EXOSC7 (exosome component 7)
- EXOSC8 (exosome component 8)
- EXOSC9 (exosome component 9)
- INTS1 (integrator complex subunit 1)
- INTS10 (integrator complex subunit 10)
- INTS11 (integrator complex subunit 11)
- INTS12 (integrator complex subunit 12)
- INTS13 (integrator complex subunit 13)
- INTS14 (integrator complex subunit 14)
- INTS15 (integrator complex subunit 15)
- INTS2 (integrator complex subunit 2)
- INTS3 (integrator complex subunit 3)
- INTS4 (integrator complex subunit 4)
- INTS5 (integrator complex subunit 5)
- INTS6 (integrator complex subunit 6)
- INTS7 (integrator complex subunit 7)
- INTS8 (integrator complex subunit 8)
- INTS9 (integrator complex subunit 9)
- MAGOH (mago homolog, exon junction complex subunit)
- MAGOHB (mago homolog B, exon junction complex subunit)
- PPP2CA (protein phosphatase 2 catalytic subunit alpha)
- PPP2R1A (protein phosphatase 2 scaffold subunit Aalpha)
- RBX1 (ring-box 1)
- SWT1 (SWT1 RNA endoribonuclease homolog)
- WDR82 (WD repeat domain 82)
- XRN1 (5'-3' exoribonuclease 1)
- ZC3H4 (zinc finger CCCH-type containing 4)
- ZCCHC7 (zinc finger CCHC-type containing 7)

Exact source: GO:0071027
